E2f6 (E2F transcription factor 6)
Mus musculus, DoRothEA

Confidence scale: A (highest, curated) to E (lowest, predicted from motifs or co-expression)

Confidence C, negative mode of regulation (70):
- Piezo1 (piezo-type mechanosensitive ion channel component 1)
- Tnk2 (tyrosine kinase, non-receptor, 2)
- Nfe2l2 (nuclear factor, erythroid derived 2, like 2)
- Ptprf (protein tyrosine phosphatase receptor type F)
- St3gal1 (ST3 beta-galactoside alpha-2,3-sialyltransferase 1)
- Tgif1 (TGFB-induced factor homeobox 1)
- Kazald1 (Kazal-type serine peptidase inhibitor domain 1)
- Efna3 (ephrin A3)
- Nfatc2 (nuclear factor of activated T cells, cytoplasmic, calcineurin dependent 2)
- Txnrd1 (thioredoxin reductase 1)
- Bahd1 (bromo adjacent homology domain containing 1)
- Myh9 (myosin, heavy polypeptide 9, non-muscle)
- Srxn1 (sulfiredoxin 1 homolog (S. cerevisiae))
- Zfp395 (zinc finger protein 395)
- Apaf1 (apoptotic peptidase activating factor 1)
- Tcf3 (transcription factor 3)
- Zbtb35 (zinc finger and BTB domain containing 35)
- Bahcc1 (BAH domain and coiled-coil containing 1)
- Icam5 (intercellular adhesion molecule 5, telencephalin)
- Ptpru (protein tyrosine phosphatase receptor type U)
- Zfp941 (zinc finger protein 941)
- Rbbp8 (retinoblastoma binding protein 8, endonuclease)
- Ctdsp1 (CTD small phosphatase 1)
- Meis2 (Meis homeobox 2)
- Zfp451 (zinc finger protein 451)
- Slc9a3 (solute carrier family 9 (sodium/hydrogen exchanger), member 3)
- St6gal1 (beta galactoside alpha 2,6 sialyltransferase 1)
- Tacc3 (transforming, acidic coiled-coil containing protein 3)
- Mex3b (mex3 RNA binding family member B)
- Brca1 (breast cancer 1, early onset)
- Slc16a3 (solute carrier family 16 (monocarboxylic acid transporters), member 3)
- Ptp4a2 (protein tyrosine phosphatase 4a2)
- E2f1 (E2F transcription factor 1)
- Nol4l (nucleolar protein 4-like)
- Agrn (agrin)
- Arhgap21 (Rho GTPase activating protein 21)
- Pfkfb3 (6-phosphofructo-2-kinase/fructose-2,6-biphosphatase 3)
- Mxi1 (MAX interactor 1, dimerization protein)
- Kctd15 (potassium channel tetramerisation domain containing 15)
- Pcbp1 (poly(rC) binding protein 1)
- Fancc (Fanconi anemia, complementation group C)
- Macf1 (microtubule-actin crosslinking factor 1)
- Pip4k2a (phosphatidylinositol-5-phosphate 4-kinase, type II, alpha)
- Ccdc57 (coiled-coil domain containing 57)
- Rnh1 (ribonuclease/angiogenin inhibitor 1)
- Gnas (GNAS complex locus)
- Rbbp4 (retinoblastoma binding protein 4, chromatin remodeling factor)
- Zcchc2 (zinc finger, CCHC domain containing 2)
- Tfap4 (transcription factor AP4)
- Pde4a (phosphodiesterase 4A, cAMP specific)
- Ltbp3 (latent transforming growth factor beta binding protein 3)
- Smad3 (SMAD family member 3)
- Rap1gap (Rap1 GTPase-activating protein)
- Abr (active BCR-related gene)
- Nacc2 (nucleus accumbens associated 2, BEN and BTB (POZ) domain containing)
- Srcin1 (SRC kinase signaling inhibitor 1)
- Nfatc1 (nuclear factor of activated T cells, cytoplasmic, calcineurin dependent 1)
- Mroh1 (maestro heat-like repeat family member 1)
- Hira (histone cell cycle regulator)
- Tango2 (transport and golgi organization 2)
- Fam178b (family with sequence similarity 178, member B)
- Rxra (retinoid X receptor alpha)
- Depdc5 (DEP domain containing 5)
- Ptma (prothymosin alpha)
- Osbpl3 (oxysterol binding protein-like 3)
- Nfib (nuclear factor I/B)
- Fzd5 (frizzled class receptor 5)
- Trib3 (tribbles pseudokinase 3)
- Rslcan18 (regulator of sex-limitation candidate 18)
- Ryr1 (ryanodine receptor 1, skeletal muscle)
